Disease: common variable immunodeficiency 13
Species: Rattus norvegicus
Database: Alliance of Genome Resources disease annotations
Description: A common variable immunodeficiency that is characterized by recurrent bacterial infections, mainly affecting the respiratory tract, and associated with hypogammaglobulinemia and decreased numbers of B cells and that has material basis in heterozygous mutation in the IKZF1 gene on chromosome 7p12.
Identifier: DOID:0081155
Synonyms: CVID13; IKZF1-RELATED CONDITION; IKZF1-RELATED DISORDERS; PANCYTOPENIA DUE TO IKZF1 MUTATIONS
Parent terms: is a autosomal dominant disease; is a common variable immunodeficiency
Evidence codes: IEA electronic annotation

Associated genes (1):
- Ikzf1 (IKAROS family zinc finger 1): implicated via orthology, IEA based on IKZF1 (Hsa)
